TSC1-TSC2 complex (GO:0033596)
Rattus norvegicus, miEAA, GO Annotations indirect mature

microRNAs (1):
rno-miR-145-5p
